Organism: Xenopus tropicalis
Source: Gene Ontology annotations
Aspect: molecular function
Evidence codes: IBA biological aspect of ancestor

Genes annotated directly (1):
- ephx2 (epoxide hydrolase 2, cytoplasmic): enables, IBA

Further genes annotated to more specific terms (19):
slc38a9, plppr1, plpp1, lpin2, plpp7, lpin3, plppr4, plpp3, lpin1, plpp2, plpp5, sgpp1, plpp4, plppr3, plppr5, plpp6, plppr2, sgpp2, XB5961369

GO term: lipid phosphatase activity
Catalysis of the reaction: a phospholipid + H2O = a lipid + phosphate.
Identifier: GO:0042577
Parent terms: is a phosphatase activity
Child terms with annotated genes: phosphatidate phosphatase activity (15); sphingosine-1-phosphate phosphatase activity (5)
